ZNF584 (zinc finger protein 584)
Homo sapiens, ChEA3 tissue library, circulatory

Content: genes co-expressed with the factor in samples of this tissue

Co-expressed genes (300):
JMJD6, ZNF324, RRP12, CCDC157, NELFA, CFAP45, SLC7A5P1, NUDT16L1, RP11-195F19.5, H2BC20P, ZNF749, AMER1, CLP1, ATRIP, ZNF174, ZNF232, WNT10B, SPMIP11, HIC2, GLS2, FBXO16, MRPS26, CHEK2P2, EXOSC4, BAAT,
ZNF17, RP11-96L14.7, AC241585.1, SH3GL3, TMEM203, NUDT18, C19orf38, RASL10A, CTC-398G3.1, CHMP4BP1, RP11-159F24.2, MAP6D1, CH507-9B2.5, CNKSR1, NRN1L, KAT14, NOXO1, MCRIP2, CYP21A2, EMX1, IZUMO4, HOXC10, RP11-111F5.5, GPR55, RPL35P6,
RAB40C, TOR1B, CYCSP28, BARX1, CLDN16, C1GALT1P1, RP11-141C7.5, DIRC3, POP4, GFI1, RP11-178C3.1, CLPS, SSX5, MRPL40P1, GAREM2, ZBTB9, ZNF569, MYBPC2, RP11-834C11.12, RPL13AP, ZAR1L, UBE2V1P3, CTD-2353N24.1, NDUFB9P1, AOC1,
FCF1P7, CNBD2, ILDR1, CTD-2006C1.13, UQCC4, TMPOP1, FAM238A, GARIN4, TPSD1, TMPRSS11CP, RP11-331H13.1, SLC39A5, RP11-790I12.6, RP11-589N15.1, TRAJ4, LAIR2, MTCO2P33, ANKS3, CTD-2200P10.3, RPL37P10, CIMAP1B, CYCSP44, RPSAP73, RP11-190C22.1, AC074338.4,
RP11-158I9.1, FOXE1, RP11-63A23.2, TEKT3, RP11-709A23.2, WNT10A, RP11-277P12.6, SULT6B1, A1CF, RPL17P11, AURKAP1, PTP4A1P5, RP11-618I10.3, EFCAB14P1, STK32A, HIGD1AP14, DPPA5P1, HMGN2P30, RP11-704M14.2, CYCSP1, RP11-156G14.6, FCGR1CP, SUGT1P2, KLF3P1, SMIM11P1,
RP11-791G16.5, FRMD8P1, HCG4P11, RP11-622A1.1, BIK, SETP7, CTD-2647E9.1, RP11-164O23.5, OR10AA1P, H2BC2P, C9, TRAV5, TMPRSS11A, SMIM35, CHCHD4, NICOL1, GOLGA8F, RPL37P1, OR2T11, GPR19, FADS2B, EIF4A1P12, RP3-477M7.5, CTD-2509G16.1, GPATCH11P1,
RP5-862P8.2, RP6-22P16.1, FUT3, RPUSD2, NEURL1, EIF4E2P2, AC004920.2, AC007325.1, AGGF1P6, ITIH4, RPL39P33, GS1-115M3.4, BRPF1, EIF1P1, ZNF707, CTD-2057J6.2, MRPS18CP4, RP5-1174J21.1, CYCSP43, OR4F13P, RPL31P9, TRBJ2-1, RP11-68I18.2, TMEM114, RPS15AP18,
RP11-829H16.1, AL513412.1, RPS26P43, POLR3GP1, C1DP4, HMGN2P34, ZNF582, RPS29P12, HIGD1AP3, XTBD1P2, AC009362.2, RP5-882O7.1, AC007389.2, LGALS7B, CTD-2309H9.4, OTUB2, ZFYVE27, RPL30P11, HMGB3P18, EPHA10, RPL39P28, RP11-337A23.5, SDR42E2, NDUFS5P3, HMGN2P24,
COX19, RP11-102M11.1, RP11-402P6.6, POLR1E, RPL23AP16, FAM133CP, RP11-14K2.1, ZNF735, FOXH1, FFAR1, RP11-973N13.5, EIF3KP3, HMGN2P9, CCL8, PYCARD, TGDS, NT5M, RP11-420K14.1, RP13-198D9.4, RP11-1217F2.1, RPL21P24, WASHC2FP, KLF2P1, SYTL3, MIA,
MEP1B, RP11-561N12.2, CTD-3092A11.1, RP4-799P18.5, RPS19P1, RP11-410C4.1, RP11-810O3.2, MOB3C, CTC-470C15.1, RPL18AP15, HTR5BP, NDUFB4P12, RP11-3K24.2, CYB5AP4, CTXND1, IL17RB, RPL31P7, LINC03040, CYCSP30, RPL37P2, RP11-366M4.17, RP1-273G13.2, ZMYND15, C1DP2, LAMTOR3P2,
RPS19P3, CRLF2, AL132640.1, SPAG11B, SYT13, MIOX, ZSCAN10, GOLGA8G, SNRPEP5, CPA3, MTCO3P8, IFITM8P, RP11-10F11.4, SCO2, RPL23AP38, TCHH, RPL23AP19, AGGF1P9, RP11-388B24.4, BBS4, RP11-174N3.4, RP11-366M4.15, PPAN, AL049794.1, RPL21P122,
LRRC24, C17orf107, TRAJ32, RPS20P1, RP13-444K19.1, CHST10, LSM12P1, MAGEB10, MC1R, AC108059.2, CICP12, LYSMD2, FAM178B, AC092651.1, RP11-158D2.1, AC007679.4, RPS27P20, RNF43, CTD-2299I21.1, AC025750.5, FXR2, TEN1, ASZ1, HMGB1P19, RP11-699A7.1
